GO term: exopolyphosphatase activity
Species: Rattus norvegicus
Database: Gene Ontology annotations
Description: Catalysis of the reaction: polyphosphate(n) + H2O = polyphosphate(n-1) + phosphate.
Identifier: GO:0004309
Parent terms: is a pyrophosphatase activity
Aspect: molecular function
Evidence codes: IBA biological aspect of ancestor

Genes annotated directly (1):
- Prune1 (prune exopolyphosphatase 1): enables, IBA
